lysophospholipid acyltransferase activity
Bos taurus, Gene Ontology annotations

Catalysis of the transfer of acyl groups from an acyl-CoA to a lysophospholipid.

Identifier: GO:0071617
Parent terms: is a acyltransferase activity, transferring groups other than amino-acyl groups
Child terms with annotated genes: lysophosphatidic acid acyltransferase activity (14); lysophosphatidylethanolamine acyltransferase activity (1)
Aspect: molecular function
Evidence codes: IBA biological aspect of ancestor; IEA electronic annotation; ISS sequence or structural similarity

Genes annotated directly (3):
- LPCAT3 (lysophosphatidylcholine acyltransferase 3): enables, IBA
- LPGAT1 (lysophosphatidylglycerol acyltransferase 1): enables, IEA
- MBOAT7 (membrane bound O-acyltransferase domain containing 7): enables, ISS; IBA

Further genes annotated to more specific terms (14):
- ABHD4 (abhydrolase domain containing 4, N-acyl phospholipase B)
- ABHD5 (abhydrolase domain containing 5, lysophosphatidic acid acyltransferase)
- ABHD8 (abhydrolase domain containing 8)
- AGPAT1 (1-acylglycerol-3-phosphate O-acyltransferase 1)
- AGPAT2 (1-acylglycerol-3-phosphate O-acyltransferase 2)
- AGPAT3 (1-acylglycerol-3-phosphate O-acyltransferase 3)
- AGPAT4 (1-acylglycerol-3-phosphate O-acyltransferase 4)
- F1N7P3
- GPAT3 (glycerol-3-phosphate acyltransferase 3)
- LCLAT1 (lysocardiolipin acyltransferase 1)
- LOC100297709 (patatin-like phospholipase domain containing 3)
- LPCAT1 (lysophosphatidylcholine acyltransferase 1)
- LPCAT2 (lysophosphatidylcholine acyltransferase 2)
- PNPLA3 (patatin like domain 3, 1-acylglycerol-3-phosphate O-acyltransferase)
